Organism: Homo sapiens
Source: Harmonizome dataset GO Biological Process Annotations 2023
Set type: biological process
Association: gene-biological process associations from curated gene annotations
Measurement: association by literature curation

Genes (111):
TBXA2R LHCGR ADGRG2 ADGRD1 PTGIR GPR26 VIP GPR4 ADORA2B ADM2 MC3R RAMP2 RAMP3 ADGRG1 ADGRB1 ADGRG3 ADCY5 ABCA1 GLP1R ADORA2A RAMP1 PTGER3 ADGRF5 ADGRF2P UCN3
ADGRL3 ADGRD2 DRD2 DRD1 PTH ADCY7 ADCY8 GHRHR ADGRF4 ADRB1 GPR65 ADRB3 GPR157 GPER1 ADGRE3 ADCY6 CALCR ADCY4 PTGER4 ADGRL1 CALCA ADGRB2 PF4 GNB1 ADCY1
CALCRL PTH1R RAPGEF2 GIPR ADCYAP1 ADGRF1 CALCB GPR3 GPHA2 PTGER1 ADGRE5 ADGRG6 ADGRE4P ADCY2 GPR78 GNG2 ADRA1D TCP11 GPR101 UTS2 GPR161 ADGRE2 MC1R ADGRG4 ADRA2C
CXCL11 GNAS GNA13 ADGRE1 GCGR MC4R TSHR DRD5 PTHLH DRD3 ADRA1B GIP ADGRL4 ADM GNAQ ADCY9 CXCL10 CRHR1 ADRA2A PTGER2 ADGRB3 CXCL9 ADGRL2 ADGRG7 PTGFR
ADCY3 ADM5 MC5R MC2R ADRA2B ADGRF3 GHRH ADRB2 ADGRG5 GPHB5 IAPP

Gene list: adenylate cyclase-activating G protein-coupled receptor signaling pathway
The series of molecular signals generated as a consequence of a G-protein coupled receptor binding to its physiological ligand, where the pathway proceeds through activation of adenylyl cyclase activity and a subsequent increase in the concentration of cyclic AMP (cAMP). (Gene Ontology, GO_0007189)
Link: http://amigo.geneontology.org/amigo/term/GO_0007189
